GO term: regulation of erythrocyte differentiation
Species: Xenopus tropicalis
Database: Gene Ontology annotations
Description: Any process that modulates the frequency, rate or extent of erythrocyte differentiation.
Identifier: GO:0045646
Synonyms: regulation of RBC differentiation; regulation of red blood cell differentiation
Parent terms: is a regulation of myeloid cell differentiation
Regulates: regulates erythrocyte differentiation
Aspect: biological process
Evidence codes: IBA biological aspect of ancestor

Genes annotated directly (1):
- p4htm (prolyl 4-hydroxylase, transmembrane (endoplasmic reticulum)): involved in, IBA
